Organism: Homo sapiens
Source: GTRD 20.06 (part 2 of 7)
Method: at least one ChIP-seq meta-cluster of the factor in the promoter, -1000 to +100 bp from the transcription start site

Bound genes, continued:
HECTD2, EEF1A2, CRYZL1, GPD1, VIM, C16orf46, NR4A3, LGALS3BP, ZC3H6, FOXA2, SKIC8, EP400P1, BTF3, MYO1E, ENSG00000279484, GNAQ, MIR425, ZNF615, RFPL3S, FLYWCH1, OSTC, TMX2-CTNND1, AL645939.4, MIR4435-2HG, CBX4,
C2CD4C, NDUFV3, UBE2Q2P13, MAN1B1-DT, ANKEF1, HEY2-AS1, AL110292.1, LILRB2, ENSG00000253981, OBI1, OR4D11, LINGO1-AS1, MFSD1, ZDHHC17, CSPG4, TMEM143, ZNF510, ENSG00000167807, GPX3, ENSG00000125514, VPS54, NCKIPSD, SLC2A11, SLC25A4, QRSL1,
HAPLN2, KMT2C, RNF167, RNF130, SCYL1, ENSG00000279227, ENSG00000227857, FSD1L, MYBPHL, LCMT1-AS1, RGS5, LRP5, ENSG00000105793, ZFP3, SERPINI1, ADAM18, NCF2, DNAJC27, KIF18A, CCDC71, ENSG00000159239, ATP5MG, ENSG00000236437, CCT2, AL133372.2,
CAST, MAPRE2, SLC6A8, ENSG00000236519, SMCO4, FBXL6, SEL1L3, ABR, ARHGAP15, VIPR1, ZNF260, RDH10-AS1, PNISR, GOLGB1, FN3KRP, F2RL3, PPIL4, PURB, AL138895.1, ESRRA, SRPK1, UPF3A, WIPF2, JAG2, ENSG00000256407,
MIR5588, TBX1, TMEM170A, ADCK1, PDZD8, L1CAM, RBM39, ENSG00000236394, RAD9B, ATP6AP2, LOC124903670, TSHR, VPS29, HAUS5-DT, DLK2, ZNF282, DMTF1, ARHGAP6, C8orf76, SLC9A5, ENSG00000260778, RNASEK-C17orf49, YTHDF2, SETD1A, AP002770.1,
NDC80, C19orf47, LINC00540, ENSG00000242293, PARG, OTUD4, RASSF4, HAPSTR1, GSPT1, C17orf75, ATF7, ENSG00000272476, NPL, DSCAML1, TUBA1C, LPL, SURF2, SNORA3C, PCDH1, CR2, PCED1B, CNDP2, IQCB1, TSPAN4, SNHG12,
VAMP4, LYPLAL1, LOC124901604, PGAP6, TBX6, ENSG00000231747, PRICKLE2, ZNF221, SEC31A, RNU6-45P, METTL13, PLAU, GLIS2, LOC124900375, ENSG00000238138, DDIT4, CCDC116, SURF4, BFSP1, FYCO1, BFAR, AC074050.2, ZNF492, PRSS22, PTPN4,
AREG, MROH1, LIPT1, JMJD1C, LOC124904039, TNFRSF10A-DT, C1GALT1C1, AL118558.3, ERMP1, MTCL1, ERLEC1, ZBTB34, ANP32E, NLGN4X, ACTA2, CTDSPL, TNNI3, PRH1, MFAP1, PRRG2, ZNF185, NEDD4L, RNA5SP283, LYSMD4, TIGD3,
LINC01494, ZSCAN2, MIR638, TMTC3, PLEKHH3, AP000936.1, LMTK3, C11orf91, SYNGR3, SMG8, AC012339.1, TBC1D4, LRP10, ENSG00000258592, PTDSS2, SNRNP27, TMEM54, IFITM1, ENSG00000260007, TRIM21, LINC01833, ENSG00000279785, ENSG00000257126, RASL11A, UBQLN4,
ENSG00000277324, CCDC71L, ENSG00000250417, C11orf98, FBLN2, FMN1, ONECUT2, PNRC1, FAM78B, MMD, GTF3C1, RTL8A, PIGN, GNPTAB, ENSG00000267852, GNB1-DT, LINC03065, DENND6A, BTG2, ENSG00000267340, COL8A1, SCRN2, SC5D, BTRC, ENSG00000224505,
ACSL1, STIM2-AS1, B3GALT6, HERC5, FAM86B2, ENSG00000237054, IMP3, DSE, ENSG00000231715, MAEL, ENSG00000258311, ZNF644, FOSL1, TH2LCRR, LRP4, AP1M2, ENSG00000250634, AC008734.2, AC074135.1, MKKS, KPNA1, ENSG00000229388, HAND2, LRRC1, PDGFB,
L3MBTL3, AL161756.1, G2E3-AS1, AC142472.1, MRPS25, CORO1A, NUP133, MIB1, SUMO2, ENSG00000223452, RN7SL160P, BCAS2, ENSG00000271857, SLC38A12, LSM14B, ENSG00000179101, NAPG, RDH16, TIAL1, EXTL3-AS1, PLAC8, AP1S1, AL117335.1, GCK, LYRM1,
ZDHHC6, LINC00466, DUSP10, FAM50B, TMSB15B, TAF1C, PPFIBP2, PACRGL, AC068675.1, APBA2, GLA, ENSG00000279410, ZNF791, TPCN1, CEP250, RF02164, AGBL3, CCT6P1, AHCTF1, PIGL, LINC02985, LCN6, DHRS4L1, EZH1, SLC35E4,
RUSC2, STXBP1, ENSG00000230634, RCC1, LINC02851, ZNF503-AS2, DTNB, MPP3, PYURF, DERA, VANGL1, AL023803.3, GUK1, LIMK1, EXOC2, SMIM15, PCLO, LOC105377261, C1QA, CAPN15, SAR1A, PLSCR4, PXDN, ZMAT5, PDCD11,
MGAT4A, LOXL1-AS1, ZNF134, FASTKD5, KATNAL1, ENSG00000187172, ZNF566-AS1, ING5, MIR4479, MRPL27, ANKRD13D, JADE1, SLC25A45, AC025442.1, ZNF91, ADPRH, ENSG00000259425, LOC105274304, RAC1, DEF8, LZTFL1, ZSCAN12, TDRD5, CFAP144, GTF2B,
TYW5, LINC01115, ENSG00000279198, ENSG00000259641, HAGHL, C12orf76, PPM1A, ST8SIA4, C15orf40, KIAA1217, NAPRT, ENSG00000233974, EPM2A-DT, SLC35B4, UNKL-AS1, ZCCHC14, JADE3, ST3GAL1, IGHD5-12, HMGN4, KIAA0319L, AL592166.1, TAX1BP1, PRSS56, CLPS,
MBD3, ENSG00000253853, CPZ, CERT1, ARMC5, ENSG00000214433, TRIM26, CGB7, TIAM2, TCIRG1, FAM234B, ENSG00000255339, CTSH, CCDC112, PCDHB1-AS1, SKIDA1, ZBTB11-AS1, GCDH, XNDC1N, GJC2, RN7SL76P, THOC6, AC110285.6, TCEANC2, DSP-AS1,
RRAGD, PTS, SETD2, ENSG00000266820, ENSG00000258128, UBE2H, OTULIN-DT, TTPAL, ANAPC13, ENSG00000230953, RBFOX2, E2F8, GPR63, MRM1, LDAF1, ZNF445, HIBADH, RAD9A, SPRYD4, ENSG00000253603, MIR1207, GNRHR2, ENSG00000273137, HSPA2-AS1, MIR4300HG,
CES3, ECHDC1, AC000068.2, ENSG00000230084, EFCAB14, PSMC3IP, MIR548AW, H3C9P, AL162595.2, BTBD7, SPIRE2, TWIST1, PUM3, ENSG00000260443, PKM, ENSG00000277502, ENSG00000267228, KCNJ8, PLEKHD1, FOXRED1, SNORD43, OLA1, PEX11A, PEX6, CNPY1,
TIPRL, H2BC7, ALYREF, DESI2, UBE2J1, RPS18, ORC3, SAMD10, DHRS4, SEC63, ENSG00000258168, ENSG00000226445, CFAP99, KMT2B, RAP2C, LOC100652758, RGS10, SPAG16, SUGT1-DT, IDNK, ZNF792, NIFK-AS1, ENSG00000280734, TRIM71, PLCXD2,
ARNT2, UBASH3A, MIR933, CBARP, MIR6499, ATP8B1, SHC4, ELK3, C3orf62, AP003419.3, CSTPP1, AC023347.1, NABP1, EFTUD2, RNF115, RPE, SNX1, ENSG00000237268, LINC01152, UIMC1, TUFT1, EIF4A3, LOC100310782, ENSG00000267179, CKLF,
NGDN, BNIP3L, ALG3, CA3, ARPC4, ATP5F1B, AC087289.5, MIR451B, CBFB, ENSG00000236021, CHERP, ENTPD2, OPHN1, ADD3-AS1, GFRA1, C19orf44, KCNH8, TTC7A, NIBAN1, HBZ, ZNF582, NADSYN1, AC007637.1, UBTF, DONSON,
TRAM2-AS1, NALF1, FKRP, FPGT, PRSS27, LRG1, KAT6A, TBXAS1, RASIP1, ZNF451, ABI1, EVPL, ZNF850-DT, TMEM69, ALOX12P2, IFT70A, NBPF9, LOC124904535, RPL23A, ENSG00000225774, RABGGTB, REPIN1, P2RX5, TMEM11-DT, ENSG00000163602,
MYO10, ZNF415P1, ENSG00000255234, ENSG00000269646, TFAP2E, ENSG00000255776, PEX14, NDUFB8, CHMP1B, CWC22, SBF2-AS1, FUT9, SELENOF, UBE2B, MIR1538, BLOC1S2, MYPOP, LRRC56, FAM178B, WARS2-AS1, TMEM121, POLG-DT, TBCA, AC087623.2, ENSG00000258956,
ENSG00000232706, NFKBIE, ENSG00000277460, GGCX, ENSG00000196826, FNDC3A, CTNND2, IL5RA, CEP170B, RPL13P5, SNORD45C, MAGI1, ENSG00000230385, UTP3, MIR219A1, ATXN7L3, CTH, ITGB3, DRAXIN, GMIP, AHRR, SERPINB1, RC3H2, ATG4A, TAB2,
BAIAP2-DT, PET117, CDKAL1, ENSG00000259251, PPP4R3B, CTXN1, PTGS2, MIPOL1, ANKRD10, ENSG00000279827, ZNF596, MGA, CENPW, TIAM1-AS1, MILIP, TADA2B, AL365295.1, ZNF232, LRRFIP1, ENSG00000237298, FBXL19-AS1, PIH1D2, DDN, LINC01233, AFG1L,
TMC7, UBAP1, RIF1, LPXN, RMDN1, ACAP3, GTF3A, RELT, H3-3B, EGFLAM-AS5, ARHGEF2-AS2, CUL5, BIN3, POLR1H, DRC3, ZDHHC20, PXYLP1, AC114550.2, ENSG00000273025, RNPEPL1, ZNF559, ENSG00000237130, CPLANE1, B3GALT5-AS1, PRCP,
LPCAT1, TH, NF2, CMTM7, RPP38, ENSG00000213016, ENSG00000196295, NIPSNAP1, LDHD, SNORA73A, PREB, RN7SL854P, VTRNA1-3, CNN1, AC120498.2, MPV17L2, ENSG00000270301, SOCS2-AS1, FEZ2, ZSWIM3, ENSG00000226465, CLN6, DSP, AL844908.1, SLC6A6,
HELB, P3H4, ERICH4, PLEKHG2, HYI-AS1, ZNF551, ARGLU1, SP140L, OR8K4P, FAM8A1, ENSG00000227709, SPDYC, SAP30-DT, HDAC4, SPINT1, TBCD, TMPRSS3, VMAC, GNAI1, MBP, PLXND1, ZNF354B, ZNF649, TMEM38B, BTF3L4,
RAB9A, ZNF251, UNC13A, ENSG00000248092, HERC2P2, SERTAD3-AS1, AC026202.2, PSMD1, SNHG15, WDR76, RNA5SP284, AFTPH, LINC00879, ZNF652-AS1, ENSG00000186301, PAGE5, HEMK2, EDRF1-DT, KCTD13, CXCL2, ZNF674, CCDC136, ENSG00000268543, RNU5E-1, DCTD,
DYNC1LI2, ZNRF3-AS1, THAP7, FBXO3, SRP19, ENSG00000255121, RARB, TLL1, CENPQ, ENSG00000279879, PLAG1, REV3L, POLG, PYGB, ENSG00000227532, DCDC2, USP39, B4GALT1, TGIF1, ZNF35, EPPK1, ATMIN, TMX3, DUS4L, ENSG00000227799,
IGFALS, POLQ, GASK1B-AS1, BCL7B, PHLDA1, ENSG00000213604, RPH3AL, STARD9, TIMCC, LYRM4, FAM66C, ATP5PO, ZNF432, TBX20, PAGR1, KIF19, KCTD9, COA6-AS1, LAMP2, ENSG00000267590, AC010913.1, WIZ, POLR1F, FAM20B, ETV6,
ENSG00000255968, LRRC8B, ARHGAP26, AAK1, LINC00667, MYO5C, KLHL12, AZI2, HAUS8, ARHGAP28, ATG3, JRK, CEP192, ZNF775, TIPARP, FAM20C, PDZD11, PSMC3, ARMCX3, COMMD8, MSH3, AGA, TAGAP-AS1, GOT2, CKS2,
CCDC148, ARMCX2, NKTR, RPS13, SDK2, ZC3H8, JMY, RECK, TLE1, ENSG00000267268, STARD8, TEX2, SNORA5A, GCC1, SLC34A3, NFE4, SLC31A2, CELF1, EXOSC3, ENSG00000238058, DBI, ENSG00000280129, SLC4A8, AF213884.3, RNU5A-1,
TOP6BL, THYN1, TAF9B, FER1L5, GNAI3, CIMIP6, AC083880.1, MED12L, ZNF81, TUSC3, CYP51A1, XRCC2, CYP1B1-AS1, AL035404.2, SEMA3G, ENSG00000262481, ADD1, BICRAL, PIGV, B4GAT1-DT, ADCY10, LOC283683, SNHG1, HLA-DPB1, VKORC1,
CCDC43, DCLK1, BPGM, CCDC186, H4C5, GDPGP1, SETDB2, CHDH, TICAM1, RGS9, SUCLG2-DT, KIAA1143, DYNC1I2, MYBL1, TAF7, SNX9, NOCT, ENSG00000240050, LOC101927914, LMO4, NIPAL1, DNAJA1, ENSG00000260123, RAB3IP, ENSG00000258251,
CAGE1, ATG13, ALAS1, REEP2, PHLDA2, AP2A1, UBXN7, TCHP, MTTP, ENSG00000177337, CELSR3, CHRNG, FOXO4, VSTM2A, HJV, TBC1D20, CYFIP2, EVI5L, CALR, ZMYM6, AL161937.1, CDC16, ENSG00000240429, ENSG00000247317, TNS1,
C9orf50, MIR4521, PAPSS1, ILRUN, HM13-IT1, HLA-H, H2BC8, KIZ, STKLD1, CHD3, FGFR1, LOC100130612, ENSG00000256861, DHX8, CFAP263, ENSG00000276141, VRK3, TRIM5, MBTPS1, MTX3, SLC39A8, NHSL3, AL033504.1, LOC105374088, ENSG00000224669,
SRD5A3, TYMP, TMEM59, DARS1-AS1, CCDC7, CDIN1, ENSG00000256879, CAPS2, ENSG00000268975, ENSG00000271335, GFRA4, MROH8, ENSG00000260159, NAA50, UCKL1, CPSF1, RNU2-2, NOP16, AC011445.1, SPRED1, ENSG00000261215, MOCS2, KCTD7, DDX43, UBAC1,
TMEM223, MIR4458HG, LSM14A, ENSG00000272657, ENSG00000270177, BSG, VAC14, PPAT, RNY3P11, MCC, PELP1, MARCKSL1, SUPT20H, ENSG00000267765, RTN1, CBFA2T2, AURKAIP1, INTS7, MIR3689E, FASTKD4, PKIB, EFCAB6-DT, FOXN3-AS1, CES5A, GTF2IRD1,
ZMIZ1-AS1, POT1, FCGRT, MAGEC2, ENSG00000188365, AKAP19, SEC24B-AS1, LYL1, POLD4, ENSG00000206417, RBBP8, COPB2, SEMA4D, ZNF579, FAM114A2, FHIP2B, LINC02766, SFT2D3, PDF, JRKL, MBOAT2, RAP1GDS1, TRMT11, ZNF770, SGTA,
STRA6, PFDN5, TMEM259, CCDC63, HDAC1, SLC5A3, TIGD4, ITGAM, EPHX2, PIEZO1, SMDT1, LRRC20, GMEB1, GSKIP, RBFOX3, CCDC88C, AFDN, RAB39A, MAPK8IP2, CLU, CNPY3, KLHL20, LOC105373440, AEN, LRRC7,
MAP3K14, RPL3, EML6, SNCB, ENSG00000251537, PALMD, HGS, IFT81, STAG3L1, ATP12A, RAG2, H3C11, SARNP, HRAS, PPP3R1, ENSG00000245750, ENSG00000240477, MAP4K3, SPECC1-DT, JMJD7-PLA2G4B, CHAMP1, RBM38, WRNIP1, ACP2, MFN1,
FYTTD1, NUSAP1, MED28-DT, GLIPR1L2, B3GLCT, TERT, MIR3912, AC005779.2, AL672277.1, EYA4, MRFAP1L1, ZNF729, WDCP, LTB4R2, AL356414.1, SPPL3, FAM242A, ARPC1B, EIF3H, STAT3, ENSG00000279842, CDC42SE1, MBIP, RGS19, SART1,
ENSG00000235944, NUBPL, FERMT3, ULBP1, PEDS1, YJU2, DSC2, LUCAT1, KCNK15, AC005920.1, CHCHD3, GRK3-AS1, TRGV3, ENSG00000215067, NEU1, TRAPPC8, PSME4, CCDC15, TAF12, DYRK1B, GRSF1, C14orf119, ENSG00000237363, AC114730.1, KHDC4,
ILDR2, AMFR, MARCHF5, EXOC6B, RNF185, POLRMT, GDI2, H1-2, MPHOSPH8, MPZ, TBC1D2, CFAP45, TMSB15A, POGZ, ENSG00000248668, STEAP2-AS1, LARP4B, CHRNB1, DRC8, LOC105376944, HCG25, LCN15, SMURF1, SNHG5, ENSG00000213630,
RAI14, ENSG00000230526, ENSG00000205622, ZBTB17, GPAM, GFOD2, GPATCH3, ZNF684, OTUD7A, IER3IP1, AC009403.2, FLOT1, PHLPP1, DDX5, ITGB8, H6PD, BID, GABRB3, SLC25A29, RNU7-57P, RIC3-DT, TUBGCP2, AL162431.1, ENSG00000231856, RLIG1,
FAIM2, IPO4, ATP8B2, NTMT2, NIPSNAP3B, CCDC86, SH3RF2, C16orf95, AC092117.1, RNF31, LOC124907725, MTMR8, AC242426.2, TAPBP, FGFR3, EFEMP2, SNAP25, ERCC6L2-AS1, ENSG00000277427, CLCN2, CCDC162P, ADSS1, POU3F1, H3-3A, RAET1E-AS1,
SRPK2, SLC38A7, ENSG00000233766, ZNF490, UACA, ENSG00000223797, SPCS1, TOB1, FMO4, TMA7, TVP23B, GUCY1A2, KLHL9, ENSG00000273066, NPTN, SMIM14-DT, ENSG00000261029, CHRD, LGALS8-AS1, DGKD, ARFIP2, KHSRP, ZUP1, ENSG00000278922, CARD10,
LMTK1, BDKRB2, LINC02710, ENSG00000214369, MXRA5, THAP2, CNOT4, RPS19, ERFE, KIT, ENSG00000278144, PDE4DIP, RBL1, ZFHX2, CFAP70, PDP1, LOC124901405, LBH, RTL8B, RBM27-POU4F3, STAU1, HGFAC, NEK6, MED31, ULK1,
KLHL7, DNAJA4, BIRC2, PLEKHG5, FAM53A, LOC101927608, MTPN, FZD9, ENSG00000254733, ENSG00000280014, CNOT6L, BCL2L2-PABPN1, THRA, NDUFB9, ENSG00000257303, ENSG00000281039, MAPK14, RNA5S17, FIBP, RPL18P13, ACP1, ENSG00000228477, AC084018.1, CCDC42, CDCA4,
MAP2K2, SLC35E2B, AMPD2, LOC101929566, MED15, CDK18, ENSG00000219565, LOC107986277, YEATS4, ENSG00000230337, ZNF22-AS1, MIR2117HG, MCM8-AS1, IFT27, RS1, RAB11FIP4, IZUMO2, ENSG00000279140, CYLD-AS2, CD40, C10orf88, SLC43A2, ENSG00000274259, RPL27A, ZDHHC23,
NPM3, NOP9, RCOR2, NR2E1, THBS3, ENSG00000278013, BMP2K-DT, TIMM22, LOC124903629, CPB2-AS1, RTEL1, SMTNL2, PCDH7, LINC01278, PHF3, MCUR1, ENSG00000240790, SVOPL, PLPP6, ENSG00000223436, ENSG00000260274, MUC17, SCML1, ENSG00000277511, MATCAP2,
GLUD2, ENSG00000260475, MTHFSD, ASCC2, AL136982.2, UNC5C, PVALB, ENSG00000254286, EPC2, TMEM132B, PNPLA7, SFI1, ENSG00000277524, TMPO-AS1, RPTOR, ZNF211, IPMK, NRIP3, ENSG00000237436, RPL21P63, RUNX3, MTMR2, SMCR8, IFI30, MSH5-SAPCD1,
PTP4A1, WDR35, CTPS2, RPL39, PPP1R12B, GOLGA8A, DDX59-AS1, ATAD2, P2RX1, HTR3A, GLB1, HOGA1, ZNF688, GORASP1, POLB, RAD51-AS1, ZFAND3, LINC02043, ACACB, SAP30, GTPBP4, SPECC1L, KDM1A, ENSG00000226933, TBXA2R,
EIF3L, SNHG11, RNF181, ANKHD1-DT, BCKDK, MIRLET7I, CCDC88A, SMG1P3, CTF1, ENSG00000215146, PPIL2, MEN1, OGFOD3, PROS1, DCUN1D1, SNX11, ENSG00000225975, GSTO1, ENO2, ENSG00000256151, TOX4, WASHC2A, IQSEC2, ANP32B, METTL9,
LMNTD1, AC012676.3, NECTIN4, ENSG00000262651, BDH1, PRKAR1B-AS2, DDRGK1, FASTK, STX6, SBDSP1, LINC01600, RAB40C, SLC39A7, EIF4A2, ENSG00000257808, ACADM, ENSG00000268643, PPIAP84, CPLANE2, SNORA57, SLC9A3-OT1, DHX34, SPMAP2, CACNA1G, HCG18,
CEBPZ, LAMA3, SYNGR4, ENSG00000254887, DNAH14, ENSG00000217314, MED26, APOC3, CBLN3, FZD3, TCP11L2, PRDM16, SERINC4, GOLT1B, C21orf58, KIF27, TPRKB, CHD1L, MRPL9, ZNF524, ZIM2-AS1, ATP6V1E2, JAZF1, ENSG00000234571, ENSG00000229658,
UAP1, LYRM2, NUP50-DT, PRPSAP2, C17orf114, PTTG1IP2, AC007384.1, COQ7, NFKBID, RPS29, MIR4269, ADPRS, ENSG00000253477, PAFAH2, CLSTN1, MIR3189, ENSG00000216307, ZNF716, UBL7, TEDC2, ENSG00000273217, OSGIN2, INMT, EGR3, OAS3,
ZFP30, PSPH, ATP8B1-AS1, SMIM1, PSMC6, SRRM1, SH3BP4, BTN3A2, TRIM4, GDF1, PMF1, ENSG00000254114, SLC24A3, SEC14L1P1, TLNRD1, ZSWIM8, UBE2C, LTAP1, E2F2, RPL21P29, OTUB2, LINC00908, MAP9, EIF5A, KIN,
LINC00472, DIS3, ENSG00000248050, ENSG00000236153, GPX4, PRKCSH, FAM133B, PARVG, MIR589, TSC2, TTLL4, CLCNKA, LINC00926, C16orf95-DT, PLOD1, CSGALNACT2, VN1R1, LSM6, TIMP2, LINC03235, TSPAN12, RPL21P107, SLFNL1, ELOVL6, ITPR1,
SIGIRR, ENSG00000256248, TFCP2L1, TMEM150B, RAD21-AS1, LLGL1, AC009560.1, RCE1, ENSG00000282206, AC011731.1, ENSG00000255136, ALAS2, MOCS3, ENSG00000269145, MCM3, ENSG00000274086, AC005562.1, TRNT1, SIK2, SLC25A21-AS1, PDIA5, VTA1, SLC35C1, MIR210HG, DCTPP1,
PRRG4, ENSG00000215878, ZNF750, DHCR7-DT, FAM228B, HUNK, NEK9, SYNGR2, VCPIP1, GYPC, GTF3C3, IBTK, TEFM, CYP2E1, OAS1, ENSG00000255725, ZBTB24, RPS12P18, CNKSR3, SPIN1, AL022313.2, UBE2G1, CCDC77, PITHD1, ISOC2,
ITPKB, S1PR2, VTI1A, NUBP2, RN7SL845P, AC008555.3, ARLNC1, ENSG00000279114, KANSL3, HSPB7, EIF3A, INTS12, SSBP2, DRC7, MAGOH-DT, TATDN3, ZNF33A, PYCR1, NSMCE2, SEPTIN7-DT, ZBTB46, CHKB, LYAR, CFAP65-AS1, ENSG00000279204,
CREM, ARVCF, LYPD6, ZMAT1, GNL1, RNU7-170P, SEC14L1, SLC71A3P, DHRS12, ZER1, ENSG00000249740, RPF1, IRAK1BP1, AL049796.1, DYRK4, APOC1P1, ENSG00000270299, ABHD16A, MAP3K6, LTBP4, LINC02901, CRTC2, ATP13A3, PIAS4, LURAP1,
ACSL5, ENSG00000269749, TMEM177, CDK6-AS1, CYB5R1, PPIEL, CATSPERG, FAM204A, CHD1, PRR18, ABCD3, GIPC1, C3, AHNAK, ARID3A, AC034102.6, ST8SIA6, GNAS, CXXC5, ENSG00000141979, ZBED3-AS1, DPY19L4, ZMYND12, ENSG00000231302, ZNF696,
DCHS2, NDUFB8P2, RPRML, AL392172.1, TAFA2, CUL4B, CASP9, ENSG00000269514, CPNE7, NDUFS6, IL17RD, ENSG00000197882, ENSG00000271855, IFT57, LASP1, DCXR-DT, ACTN2, ARB2A, AL353708.1, LRRC47, WWTR1-AS1, USP44, LINC01925, EPN2, KIAA1549,
LINC02135, MIR193A, METTL18, ENSG00000260404, ENSG00000230558, CHGB, SNRPC, HS3ST3B1, LHFPL5, CDA, RPL22, MIR3661, SERGEF, ZNF576, ZBTB33, ETV1, ENSG00000228265, PSMB1, ENSG00000258373, CHRM1-AS1, APOC1, AC015908.4, ZNF423, CCT7, SCMH1,
TRPC4AP, SERPINB8, CHPF, ENSG00000232445, LOC100533622, ENSG00000235354, TMEM30A-DT, NAXEP1, RRP1, DHRS3, GNAO1, NCAPH2, NELFCD, SCP2, NFE2L2, TIMP1, RHOQ, AC116351.2, AP1G2, SEPTIN8, ENSG00000280311, ZNF808, DSCR8, SOAT1, CRELD2,
SGPP1, CD300LD, SFTA2, BMP4, CDH3, ENSG00000230530, TRDMT1, ENOX1, MYLK, SEPTIN11, WRAP53, ZCCHC9, GFM2, LINC01194, ENDOG, CTC1, OXLD1, FAM157D, DNAAF6, EBP, AP001178.1, GUSBP2, GABBR2, GNL3L, MYBPC2,
N4BP2L2, IGBP1, UBE3A, NOS1AP, TCTN1, P3H3, CFAP161, DVL1, ENSG00000255517, RABGAP1L, CABLES2, ACTR3, ENSG00000268133, ENSG00000236008, PLPP4, GTF2H4, ENSG00000226668, LINC02247, SLC7A8, ENSG00000228624, AL049594.1, SDF2, ATP5MF-PTCD1, MIX23, LSR,
AC211476.2, TSPYL1, HOXC6, TMEM45B, NDUFB4, ENSG00000227755, GACAT3, KCNJ11, RALGDS, AC104984.2, AC018695.6, GGT6, MRPL18, ZNF764, ATP1A4, H2AC14, CENPBD1P, SLC37A1, COMMD5, ZNF497, PLD6, B3GALNT1, LINC00052, DAZAP1, AL360270.3,
ENTR1, OPRL1, BRCA1, RNF20, ENSG00000163156, ALDH5A1, MRNIP-DT, PRLHR, PTPN14, FAM24B, ZNF106, MATN1-AS1, SLC35H1, MCM6, IL18R1, ADCY7, MPST, SOD1, ARID4B, DNAH12, ENSG00000279641, CDKN1C, STX16, DNAH7, GAS2L1,
BLTP3A, AP3B2, YTHDC2, ENSG00000250644, MSL3, CHCHD4, RN7SL44P, PGAM1P11, ETNK1-DT, PMF1-BGLAP, EMSY-DT, PLD2, PRKRIP1, RECQL, ENSG00000225857, CSNK2B, TSNAX-DISC1, TNFRSF10D, FOXL2NB, RMP24P1, ENSG00000204709, ROR2, GSS, ATXN2, C11orf68,
SCPEP1, EHMT2, ENSG00000279576, CIMAP3, FAM220A, ESRP2, TRCR1, AL161669.1, RHOF, RPL7, SNX21, KHNYN, ZMYND11, CD164L2, OST4, SPTBN1, UBE3C, LINC00656, AC254633.1, MYO1F, RPS27, UBXN2A, NUPR1, AL136301.1, CEP95,
FAM124B, RNA5S12, ZNF816-ZNF321P, DENR, KAT5, STAM, FPGS, ENSG00000241721, VANGL2, TSLIG3B, AC112907.3, FNDC5, SLCO1A2, ENSG00000273270, TULP2, ENSG00000275630, LOC124903398, NACA2, RALA, MAP3K20, PABIR3, ENSG00000235415, AC015722.1, ENSG00000234789, ACOT4,
RBBP7, ICAM2, RIC8A, BOC, CHRM3, BLOC1S4, KCNN2, ENSG00000269236, AC008750.5, FAM171A2, ALKBH3, UBAP2, ENSG00000259753, TAP1, SLC35D1, ENSG00000251396, KLHL42, AC091271.1, AL080276.2, VIRMA-DT, PRODH2, CSGALNACT2-DT, WDR13, PI4KA, RUNDC3B,
LINC02709, ZBTB14, CNTLN, RAD18, SFT2D1, ENSG00000273062, PRKACA, LOC105375589, RPL10L, SMNDC1, MTERF3, GABARAP, ENSG00000255236, ACKR2, ENSG00000269533, PSMD2, TERF2, ENSG00000259723, ECT2, CLN5, CCDC97, RPL18P12, KIFBP, PPP1R13L, RPS2P31,
PSD3, AC011516.1, ENSG00000213204, ZNF879, CHKB-DT, ZNF892, FAABTP, NET1, CTDP1, ZFAND3-DT, GTF2IP4, SNX7, SNHG19, ARHGEF3, R3HCC1, CCL5, ENSG00000244879, RNF126, CDAN1, PSMD12, TOMM6, ZNF837, ENSG00000186047, MVB12B, TRUB2,
AC004920.1, RPS27L, CFAP206, ZNF562, ZC3H15, RPS27A, SPINDOC, IGFBP2, TRIT1, SREBF1, LGALS8, PCBD2, MTCO2P32, AC105935.1, SYCP2, PLAGL1, ENSG00000234509, PLAAT1, SLC60A1, KRT10, CEP131, FBXL9P, ZKSCAN3, MRPS12, ENSG00000231170,
INTS15, ZBTB11, MIR199B, IMP4, PPP1R3D, GBA1, CEP104, LHFPL2, AC005329.3, DDX4, Vault-3, ATG9A, TUBGCP4, POLDIP2, MIR642A, KLLN, IQCE, DERL3, IDH1-AS1, TM7SF3, AC127024.5, KIF20A, ZNF728, TBC1D8B, MUC1,
HIC2, ART5, LIPE, PRKAR2B, ZNF177, CTSD, ZIC4, ENSG00000253364, INSRR, UBR3, PQBP1, FAM53B, ZNF8-DT, PSRC1, CAMKK2, ENSG00000223419, PRPS2, RBMXL1, B3GAT3, TMEM161B, ENSG00000229162, FOXO1, DDX51, CCNDBP1, MKRN2OS,
COX10, GGT1, ENSG00000229703, ENSG00000260430, CDH13-AS2, CENPV, AC053503.5, CBX5, GINS4, LOC100420944, C1orf21, ENSG00000168852, DUSP15, ZFP69B, ZSCAN16, PITPNB, NEDD8, ENSG00000272459, ENSG00000230258, TUBGCP6, GABPA, LIM2, AL162258.2, HIPK3, ANKRD20A5P,
SNRPA1-DT, ENSG00000255198, P4HA2, XPO4, SIAH1, INPP5F, POM121C, ZSCAN23, MTARC2, ENSG00000226972, RBPMS-AS1, PARP6, SLC61A1, ATN1, AL133304.3, PIP5K1A, ENSG00000280211, CTNNBIP1, RASSF1, DLX4, FTH1, WIPF3, ENSG00000279212, KIF12, RAB11FIP3,
LINC01890, POLE2, RAD21, ARMH3, ARPC4-TTLL3, SLC12A2, ZFAT, BICD2, KLC1, INAFM1, FAHD2A, LINC01145, AL359711.2, TMED9, SUGP2, DNMT3A, SYT3, ENSG00000235663, MBNL1-AS1, AC025575.2, TEF, RANBP6, VAT1, RPS6KA4, ENSG00000279791,
MTND5P34, CABP2, ENSG00000259943, ENSG00000227518, NPR3, HBQ1, AMHR2, AC010198.1, LY6H, ENSG00000255507, STIMATE, ILKAP, ZNF800, RAB28, AL359710.1, RHBDF2, SP7, CSHL1, QSOX1, ALOXE3, ENSG00000226864, CDYL-AS1, ALCAM, HDAC11, PGK1,
ENSG00000255145, FZD4, AC139493.2, WASF2, AP4B1, SLC52A2, SLC35A5, ACTL6B, ENSG00000204060, TM2D1, PPP1CA, CEACAM21, ENSG00000229766, ENSG00000259560, CEBPD, ZNF189, GULP1, DDIT4-AS1, ERP29, LETM1, OGG1, FAM184B, WFDC2, CDC5L, ENSG00000280440,
PIP5K1C, MSANTD2-AS1, ENSG00000226747, WASHC3, ZRANB3, ENSG00000249421, WDR74, BABAM1, H3P41, PRKDC, AL162386.2, ANKMY2, CA11, LINC00933, KIF6, ANAPC4, GPR15LG, KCNQ4, PDLIM7, STBD1, ATIC, GUCD1, HMGN3-AS1, GABRQ, RTEL1P1,
RNF217-AS1, ENSG00000272057, OSBPL11, AGAP2-AS1, GTF2H2C, NEO1, ENSG00000283117, MTOR, IFNAR2, SETD9, HBG1, FADS2, RNU6-288P, S100A16, UBE2D2, ARHGEF18, PRUNE2, DENND4A, SFPQ, ASS1, DMD, LRRC75A, ICAM3, ENSG00000243023, GTF2H5,
ENSG00000226862, FRRS1, TCF7L1, SFTPD, LHX6, LYPD5, DDX39B-AS1, ENSG00000226363, NFYC, FSBP, MAPKAPK5-AS1, AP000302.1, EMSY, AC104521.1, MACROD2, ENSG00000261002, ENSG00000239523, PLPPR3, ARL4D, AC098649.1, PHB2, LOC101929305, AL356652.1, HYCC2, POLG2,
LMX1B, LRRC41, ZSWIM7, SUN1, FBXO6, DHCR24, CMPK1P2, CNIH3-AS2, PDLIM5, MIR4767, AATF, ENSG00000279584, ENSG00000250666, ISG20, FSIP2, LRFN4, ENSG00000249283, ZNF433-AS1, CHD8, KLF11, RC3H1-DT, DPH1, H3C4, ZNF8, FIG4,
HOXB7, TUBB, ZSCAN9, SVIL-AS1, PKP3, KRTAP5-AS1, DNAJC6, FGD5-AS1, HEBP2, TAGLN2, BTG2-DT, ATG4C, AC002456.1, AC069366.2, C8orf44, ZNF516, AP5M1, CX3CL1, ZNF70, SNAP23, LRP3, FBXO22, MAL2, IGF2R, CNTROB,
KPNA3, POLR2L, ZNF668, EOLA1-DT, PPME1, CCDC3, AC011005.4, PIANP, NGFR, AL355075.4, CCNF, AP001267.2, ZNF273, CD47, ARL15, EEF2, RING1, OXA1L-DT, PLAAT3, TAF4B, FZD10-AS1, RN7SKP172, WDR18, CYP4B1, ZNF614,
BCKDHB, LTBP3, ENSG00000185960, SUMO1, BRI3BP, RTN4R, ENSG00000220483, PTGS1, POLR2J, ENSG00000264070, DEUP1, GART, NMNAT2, MID1IP1, CMTR2, SEPTIN3, ZNF207, EVI5, MED1, SLC30A9, RPL7P3, TDRG1, OSBPL1A, MIR1915HG, NDRG3,
TBL2, OSBPL5, LINC01012, MRPS21, LINC00383, TKFC, ENSG00000176510, DHRS4-AS1, PYY, DACT3, RNU6-1232P, AMN, HOXC13-AS, DND1, MCAT, ENSG00000234800, MRPS26, ELAVL2, SLC41A3, TECPR2, ACAP1, TRAIP, MIR1205, CHAF1A, ZFYVE16,
ENSG00000254779, ENSG00000279179, MAP2K1, U47924.2, KAT8, FTH1P25, PIGZ, AVEN, SHISA4, SCUBE3, ENSG00000249540, LONRF3, FGFR4, ENSG00000282933, RNU1-1, KIF3A, HCFC2, SLC25A5, SERHL, COL9A3, SH2D2A, FAM174C, ENSG00000266575, CPPED1, KF459542.1,
MAGEH1, RTF1, POC5, SPTLC2, LINC00473, ENSG00000255213, PIGP, ENSG00000227110, SERTAD4, RNF5, ZNF547, ENSG00000227543, PHACTR3, CEP72, RUFY1, LRRC36, FIMP1, EIF5A2, ENSG00000249673, SEPTIN12, RNA5SP84, MZB1, PNCK, MIR7845, ZNF85,
GDPD4, ARL4A, UBASH3B, SNORD26, ENSG00000203706, PINK1, MRPS6, ENSG00000262302, UBE2S, LRRC32, NMRAL1, ANXA2R-AS1, NAT16, ENSG00000266950, PRRT2, POLR2H, PIERCE1, GTPBP3, ENSG00000280040, TXLNA, BCAM, KXD1, LOC124903931, KLHL13, ENTPD5,
E4F1, LOC124900521, ANGPTL4, RNU6-8, GNL3, ENSG00000254610, SLC28A2, ENSG00000272146, LYSMD1, RAB11FIP1, ENSG00000270136, CNTNAP2, RGMB-AS1, AL160291.1, PYM1, LINC01134, COG4, KLHDC4, FECH, PHF8, DST, FAM120AOS, STYXL2, CEP43, GTF2E2,
PEX39, DNAJC13, EXOC4, SNRNP35, HACL1, THAP3, TULP1, SLC60A2-DT, EDF1, ENSG00000231034, FAM219A, LOXL3, LZTS2, DANCR, SLC12A7, FAM86KP, ITGAV, IKZF3, NAB1, AC243585.2, C1QL4, RXRA, DDOST, TMEM51, VTRNA1-2,
USP10, PCGF3, ENSG00000256073, H2AC11, ENSG00000237021, SH3RF1, MT1X, ENSG00000254518, PML, MLPH, VKORC1L1, ENSG00000283411, PELO, SLC30A1, TRIP12, LNPK, B3GALNT2, AC026191.1, MIATNB, CATSPERD, MAP4K2, ZBTB39, ANKRD49, FTL, ENSG00000259827,
LINC00910, ENSG00000246095, VPS13C, IRAK2, SCARB2, SERPINB5, SLC31A1, MIPEP, MCF2L, A2ML1, FAM227A, EIF4G3, ARL6IP5, TFPI2, LCN2, RN7SKP148, AL392086.1, NRDE2, FABP5P6, PPIP5K2, VCF1, KRT42P, PCDH19, MTHFD1L, MTFR1,
SMG1P1, LOC100422548, CFP, BCAN, IGSF11, MAP3K7, HSF4, ADPRHL1, EMC2, SNORD36A, SZRD1, HHATL, PPIL6, EXOSC2, H3C1, UBE2E2-DT, RHBDL2, SAV1, GPAT3, LINC02074, ENSG00000254635, PMEPA1, ARHGEF11, RTKN2, MIR4505,
IPO13, OTUD1, CFAP54, SLC25A10, ENSG00000267740, GMPPA, ANKRD33B, CHMP5, PTK7, DDERMMAL, PRMT2, NOMO1, ALG11, SCNN1G, ENSG00000269495, PPP1R14B-AS1, DNAJB11, LATS2, LOC124904613, ENSG00000277227, SRBD1, VSIR, IFFO1, ENSG00000223804, ENSG00000268266,
AC053503.4, FABP3, ENSG00000225446, MIR370, ENSG00000283023, BEST1, NDUFAF7, DGKZ, LINC02737, ACSF3, LOC100505942, GPR50, SOS2, TM2D3, PECR, POLA2, ENSG00000273537, ENSG00000224916, CDADC1, ENSG00000229530, UFSP1, TRIM52, ZNF761, OSBP2, SLC25A36,
ENSG00000257576, NNMT, ENSG00000253882, APBB3, KBTBD6, ENSG00000273734, U8, WT1-AS, SCAF4, RNF149, AKAP12, H2AC17, METTL25B, FALEC, ENSG00000253852, H1-1, CHEK1, ENSG00000257415, ANK1, ENSG00000231345, ENSG00000145979, ENSG00000249572, GSEC, INO80B-WBP1, ITPKC,
ENSG00000263293, ENSG00000228839, ZNF649-AS1, ENSG00000228665, ENSG00000260992, AL590714.1, ADGRV1, ROGDI, TMTC2, CXXC4, CCDC47, ENSG00000236894, NFE2L1-DT, FOXL2, AC136475.3, ENSG00000228293, SZT2, WWC3, USP16, ZNF271P, RND1, MAPKBP1, OTUD7B, AIRE, CFAP418-AS1,
CFAP69, NDUFAF8, TRAPPC2, RLF, MIR3678, KBTBD8, MAP3K3, ENSG00000272195, MATR3, AC079949.1, PDLIM3, ENSG00000281010, CEP164, CASTOR2, SPI1, RCOR3, ENSG00000214347, SMAP2, PSMC1, TGFA, DNAJB14, AC068473.5, ENSG00000283332, DPAGT1, UBXN10

Factor: NELFE (negative elongation factor complex member E)
